calcium ion transmembrane import into cytosol (GO:0097553)
Danio rerio, FishEnrichr library GO Biological Process 2018

Set type: genes annotated to a Gene Ontology biological process

Genes (16):
ryr1b ryr3 p2rx7 itpr1b ryk wnt5b nalf2 htr2cl2 itpr2 ryr1a htr2aa htr2ab ryr2b fam155a htr2cl1 itpr3
